Relations of Homo sapiens TRIM40 in curated interaction databases, through Pathway Commons

TRIM40 interacts with APP (BioGRID) [PMID 21832049]; BECN1 (IntAct) [PMID 22081109]; CHUK (BioGRID) [PMID 21474709]; IFIH1 (BioGRID) [PMID 29117565]; IKBKB (BioGRID) [PMID 21474709]; IKBKG (BioGRID) [PMID 21474709]; LGR4 (BioGRID) [PMID 24639526]; MAVS (BioGRID) [PMID 29117565]; NLRP3 (BioGRID) [PMID 34763147]; PRKD2 (BioGRID) [PMID 30652415]; RIGI (BioGRID) [PMID 29117565].